Organism: Homo sapiens
Source: Harmonizome dataset Pathway Commons Protein-Protein Interactions
Set type: interacting protein
Association: protein-protein associations from low-throughput or high-throughput protein-protein interaction data
Measurement: association by data aggregation

Genes (13):
BARD1, BRCA1, DHDDS, ECT2, LIG4, NDUFV2, NEDD4L, NHERF2, NPC1, NUDT19, PAXIP1, UBC, USP4

Gene set: NPC2
Niemann-Pick disease, type C2. This gene encodes a protein containing a lipid recognition domain. The encoded protein may function in regulating the transport of cholesterol through the late endosomal/lysosomal system. Mutations in this gene have been associated with Niemann-Pick disease, type C2 and frontal lobe atrophy. [provided by RefSeq, Jul 2008] (NCBI Entrez Gene Database, 10577)
Link: http://www.ncbi.nlm.nih.gov/gene/10577
